# DG(16:0/0:0/20:5n3)

Organism: Homo sapiens
Source: Harmonizome dataset HMDB Metabolites of Enzymes
Set type: metabolite
Association: protein-metabolite associations by manual literature curation
Measurement: association by literature curation

Genes (108):
- PNLIP (pancreatic lipase)
- UNC13C (unc-13 homolog C)
- PRKCQ (protein kinase C theta)
- PLCE1 (phospholipase C epsilon 1)
- CDC42BPA (CDC42 binding protein kinase alpha)
- VAV2 (vav guanine nucleotide exchange factor 2)
- PLCD1 (phospholipase C delta 1)
- PRKCG (protein kinase C gamma)
- PNPLA4 (patatin like domain 4, phospholipase and triacylglycerol lipase)
- PLCG2 (phospholipase C gamma 2)
- PLCH2 (phospholipase C eta 2)
- KSR1 (kinase suppressor of ras 1)
- PLPP1 (phospholipid phosphatase 1)
- AWAT2 (acyl-CoA wax alcohol acyltransferase 2)
- ARAF (A-Raf proto-oncogene, serine/threonine kinase)
- MOGAT2 (monoacylglycerol O-acyltransferase 2)
- PLCZ1 (phospholipase C zeta 1)
- DGAT2L6 (diacylglycerol O-acyltransferase 2 like 6)
- CDS1 (CDP-diacylglycerol synthase 1)
- LIPG (lipase G, endothelial type)
- AWAT1 (acyl-CoA wax alcohol acyltransferase 1)
- LIPF (lipase F, gastric type)
- KSR2 (kinase suppressor of ras 2)
- UNC13A (unc-13 homolog A)
- DGKB (diacylglycerol kinase beta)
- VAV3 (vav guanine nucleotide exchange factor 3)
- CDC42BPG (CDC42 binding protein kinase gamma)
- PNPLA2 (patatin like domain 2, triacylglycerol lipase)
- RAPGEF2 (Rap guanine nucleotide exchange factor 2)
- TRPC3 (transient receptor potential cation channel subfamily C member 3)
- CDS2 (CDP-diacylglycerol synthase 2)
- PLPP3 (phospholipid phosphatase 3)
- PRKD3 (protein kinase D3)
- TRPC6 (transient receptor potential cation channel subfamily C member 6)
- DGKH (diacylglycerol kinase eta)
- UNC13B (unc-13 homolog B)
- ROCK1 (Rho associated coiled-coil containing protein kinase 1)
- DGKD (diacylglycerol kinase delta)
- PRKCE (protein kinase C epsilon)
- ROCK2 (Rho associated coiled-coil containing protein kinase 2)
- STAC3 (SH3 and cysteine rich domain 3)
- ARHGAP29 (Rho GTPase activating protein 29)
- PLCB4 (phospholipase C beta 4)
- TNS2 (tensin 2)
- MOGAT3 (monoacylglycerol O-acyltransferase 3)
- PITPNM1 (phosphatidylinositol transfer protein membrane associated 1)
- PLEKHM3 (pleckstrin homology domain containing M3)
- RASGRP4 (RAS guanyl releasing protein 4)
- DEF8 (differentially expressed in FDCP 8 homolog)
- SGMS2 (sphingomyelin synthase 2)
- RASSF1 (Ras association domain family member 1)
- CHPT1 (choline phosphotransferase 1)
- ARHGEF28 (Rho guanine nucleotide exchange factor 28)
- PRKCZ (protein kinase C zeta)
- BRAF (B-Raf proto-oncogene, serine/threonine kinase)
- CDC42BPB (CDC42 binding protein kinase beta)
- PNLIPRP1 (pancreatic lipase related protein 1)
- DGKK (diacylglycerol kinase kappa)
- MYO9B (myosin IXB)
- RAF1 (Raf-1 proto-oncogene, serine/threonine kinase)
- PGS1 (phosphatidylglycerophosphate synthase 1)
- PRKCD (protein kinase C delta)
- PNPLA3 (patatin like domain 3, 1-acylglycerol-3-phosphate O-acyltransferase)
- PRKCI (protein kinase C iota)
- PNLIPRP2 (pancreatic lipase related protein 2 (gene/pseudogene))
- AGK (acylglycerol kinase)
- TRPC7 (transient receptor potential cation channel subfamily C member 7)
- DGAT1 (diacylglycerol O-acyltransferase 1)
- PLCD3 (phospholipase C delta 3)
- SLC27A1 (solute carrier family 27 member 1)
- LIPE (lipase E, hormone sensitive type)
- CDIPT (CDP-diacylglycerol--inositol 3-phosphatidyltransferase)
- PCYT1A (phosphate cytidylyltransferase 1A, choline)
- CIT (citron rho-interacting serine/threonine kinase)
- ARHGEF2 (Rho/Rac guanine nucleotide exchange factor 2)
- PRKCA (protein kinase C alpha)
- PLCB1 (phospholipase C beta 1)
- RASGRP2 (RAS guanyl releasing protein 2)
- PNLIPRP3 (pancreatic lipase related protein 3)
- CEL (carboxyl ester lipase)
- DAGLA (diacylglycerol lipase alpha)
- PRKD1 (protein kinase D1)
- DGKE (diacylglycerol kinase epsilon)
- RASGRP1 (RAS guanyl releasing protein 1)
- PLCD4 (phospholipase C delta 4)
- PLPP2 (phospholipid phosphatase 2)
- LPL (lipoprotein lipase)
- DGKI (diacylglycerol kinase iota)
- PLCG1 (phospholipase C gamma 1)
- GAL3ST1 (galactose-3-O-sulfotransferase 1)
- PRKCB (protein kinase C beta)
- GMIP (GEM interacting protein)
- DGKA (diacylglycerol kinase alpha)
- SGMS1 (sphingomyelin synthase 1)
- DAGLB (diacylglycerol lipase beta)
- AKAP13 (A-kinase anchoring protein 13)
- ARHGAP45 (Rho GTPase activating protein 45)
- PLCH1 (phospholipase C eta 1)
- PLCB3 (phospholipase C beta 3)
- MOGAT1 (monoacylglycerol O-acyltransferase 1)
- PLEKHM1 (pleckstrin homology and RUN domain containing M1)
- PRKCH (protein kinase C eta)
- DGAT2 (diacylglycerol O-acyltransferase 2)
- LIPC (lipase C, hepatic type)
- PRKD2 (protein kinase D2)
- DGKQ (diacylglycerol kinase theta)
- PLCB2 (phospholipase C beta 2)
- DGKG (diacylglycerol kinase gamma)

Link: http://www.hmdb.ca/metabolites/HMDB56033
